# BIOCARTA_IFNA_PATHWAY

Organism: Homo sapiens
Source: MSigDB 2026.2.Hs, BioCarta pathways

IFN alpha signaling pathway

Members (9):
IFNAR2 TYK2 IRF9 STAT1 STAT2 IFNB1 IFNAR1 JAK1 IFNA1
